# HEC-1-B

Organism: Homo sapiens
Source: Enrichr library DepMap CRISPR GeneDependency CellLines 2023
Set type: genes whose CRISPR knockout reduces the fitness of a cancer cell line
Resource: https://depmap.org/

Genes (273):
ABCD1, ABHD15, ABHD17A, ACTR1B, ADAM11, AFF3, AHNAK, AKTIP, ALDOC, AMY2A, AP1G2, APH1A, ARID2, ARID5A, ARMC5, ARMC6, ASNS, ASXL1, ATF7IP, ATP23, ATP5MG, BAP1, BCAP31, BCS1L, BET1,
BICDL2, BLTP2, BOLA3, BRD2, C17orf58, C19orf38, C1QTNF4, C9orf78, CA5A, CACYBP, CAMLG, CAND1, CARM1, CASC3, CCDC43, CCDC74B, CCNT1, CDC25A, CDCA3, CDH2, CEBPE, CENPP, CEP131, CEP135, CEP97,
CFDP1, CHCHD5, CIAO2A, CIART, CIMAP3, CLPB, CNBP, CNIH4, CNN2, CNOT11, COG2, COG4, COG5, COG6, COG7, COX6B1, CPAMD8, CXCL2, DDN, DIAPH3, DLD, DNAJA1, DPM3, DPPA5, DUXA,
EIF2AK4, EIF3L, ELMO2, EPOP, ERBB2, ERBB3, F3, FAF2, FAM50A, FBLIM1, FERMT2, FOSL1, GAN, GATAD2A, GCN1, GLUL, GOLGA8N, GOT2, GPR45, GSTM3, HAP1, HAPLN2, HAX1, HJV, HLA-DMA,
HNF1B, HSPA13, IGLON5, IMMT, INPP4A, IPPK, ISYNA1, ITGAV, ITGB5, JTB, KCNA10, KCNK7, KCTD10, KEAP1, KHDC4, KIAA1143, KLHL11, KMT2D, KRAS, KRTAP4-3, KRTAP5-3, KXD1, LCE3A, LCMT1, LENG8,
LIAS, LIN54, LLPH, LRRC37A2, LRRC73, LSM12, LSM14A, LST1, MALL, MAP3K11, MBTD1, MCCD1, METTL17, MIOS, MLX, MOG, MPRIP, MT1G, MT2A, MZT2A, NAA40, NCKAP1, NDE1, NDUFA13, NFE2L3,
NFKBIE, NFYA, NISCH, NME2, NPEPPS, NUP35, OR4C46, OR5AU1, OR6C6, OR7G2, OTUD5, PAQR6, PARD3, PARD6B, PAX8, PC, PCNX3, PDCD5, PDCD6IP, PDCL3, PEX1, PHF12, PI4KB, PIK3CA, PKN2,
PLEKHM1, POM121, PPIH, PRCC, PRDX2, PRKAG1, PRKCI, PRKRIP1, PRPF39, PRRC2A, PSD4, PSMB11, PSRC1, PTAR1, PTK2, RAB11A, RAB7A, RABL2A, RASGRP2, RBM10, RBM23, RCOR2, RELA, RFC1, RGP1,
RHOA, RHPN1, RICTOR, RNF115, RNF40, RTN3, SAMD4B, SAP130, SDHB, SETD2, SETDB1, SGCA, SGCE, SHC1, SINHCAF, SLC25A42, SLC31A1, SLC35B2, SOWAHC, SPAG5, SSX5, ST6GAL2, STEEP1, STRIP1, SUGP2,
SV2A, SVBP, TBC1D8, TLN1, TMSB10, TOX4, TPRKB, TRAPPC13, TRAPPC2L, TRIP13, TSC1, TSC2, TSPYL5, TUBB4B, TWF1, UBE2H, UBE2S, UBE2V1, UBIAD1, UBR5, UNC50, USP18, UTP14A, UXS1, VCF2,
VPS26A, VPS29, VPS37C, VPS52, VPS54, WAC, WDR26, WDR59, WDTC1, YIPF3, YPEL1, YPEL3, ZC3H13, ZC3H3, ZFAND5, ZFC3H1, ZFR, ZFX, ZNF217, ZNF468, ZNF658, ZNF687, ZNHIT1
